# diabetic cataract

Organism: Homo sapiens
Source: Alliance of Genome Resources disease annotations
Evidence codes: IEP expression pattern

A cataract that is characterized by loss of lens transparency secondary to hyperglycemia related to diabetes mellitus.

Associated genes (1):
- GSR (glutathione-disulfide reductase): marker, IEP PMID:12518238

Identifier: DOID:13328
Parent terms: is a cataract; is a Diabetes Complications
